# 697

Organism: Homo sapiens
Source: Enrichr library DepMap WG CRISPR Screens Broad CellLines 2019
Set type: genes whose CRISPR knockout reduces the fitness of a cancer cell line
Resource: https://depmap.org/

Genes (468):
SPATA31A5, PBX1, ARID1A, SMAGP, PLEKHN1, CDK4, ALG6, H2AC7, OXSM, UCN, LTB4R2, ARID2, RASSF5, SLC25A1, YWHAE, PRAMEF5, ARMH3, ZNF629, PEX14, SLC19A3, PACS1, CEP97, NFKB2, GALE, ATXN7L3,
TMEM82, POLE3, POLR1G, GEMIN2, FECH, NGF, DERL2, PTAR1, EIPR1, LCE3A, ATP5F1A, BRD8, COG6, RPL13A, ZNF133, TRIT1, MSL1, GPR179, LAMTOR1, STXBP3, EXOC2, PDGFRB, MRPL23, MEN1, RPL26L1,
RHOA, PYURF, PER2, FOXO1, RGPD2, MAP3K21, TUBD1, MYB, NDUFS1, GART, ZNHIT1, WSB1, DIDO1, ALG12, SLC33A1, HNRNPD, CCND3, LCN15, GTPBP10, ATP5MJ, CLEC14A, WDR93, RAB10, GFUS, NRAS,
MRPL51, GTF2H5, LIAS, METTL5, CYP4F11, MT2A, USP1, TSC1, DLST, SLMAP, MAD2L1BP, PRDX6, DHX38, MTG1, FRG1, ZNF85, TTC14, POU2AF1, MED25, LIN52, PEX1, ATP1B3, NABP2, KRT17, ATIC,
STK40, OGDH, GNE, USE1, SEMA3F, TRAF2, FOXN4, SLC2A1, ADSS2, SRD5A3, PDZD7, FPGS, RAB14, NAMPT, COG7, KNTC1, NDUFAF7, TMX1, ZDHHC7, SUCLA2, SUCLG1, USP17L5, DDX39B, ZEB2, DHX29,
LEF1, ATP5MG, EBF1, PDXK, TIPRL, COP1, DROSHA, UXS1, ABT1, ASCC3, MDH2, SUDS3, COA5, HMGXB3, VPS37C, HSPA8, UGP2, RGPD4, GOT2, RFWD3, FOXC2, ASNS, BTBD9, WDR48, FBXW11,
TM9SF4, GPATCH3, RAB4A, CEP57, SLC19A1, GSX2, RRP36, NDUFB3, ANKS6, HOXB3, ZC3H11A, MTF1, MCTP1, SETD1B, DHFR2, ELP4, DPF2, CCDC12, KCTD5, MCRS1, MINDY1, GIGYF2, SUPT20H, EGLN2, TRIP13,
RFK, PSAT1, RBM4, TOX4, CHTF18, HNRNPUL2, USH1G, UROS, RUNX1, DMRTA2, TAF4, NGDN, KRTAP9-4, PPM1D, SLC4A5, PPCS, DNMT1, STEAP3, DPPA3, IRX3, XPOT, CBLN1, SERINC4, KGD4, PRKCE,
RBSN, UAP1, CBX5, MLLT1, PFAS, BTAF1, SET, PRODH2, SLC35B2, MED15, COX10, CEP295, PGM3, GTF2H2, NAGLU, WASHC5, ASS1, YME1L1, COG5, MXRA7, KAT7, SMIM7, MDM2, RER1, CEACAM6,
STT3A, PTEN, COQ6, H2BC15, SLBP, TEFM, ARF1, DLD, MTIF2, RPP25L, SLC6A17, ATMIN, HSD3B1, LIPT1, SLC4A7, ELMOD3, VPS45, PEX19, DCPS, COQ7, HK2, CAD, SUZ12, MNT, CLDN19,
NFYA, NEK6, CDK8, MARCHF5, BRIP1, GTF2F1, NDUFAF1, KMT2D, SMARCA4, BRD1, SPPL3, IFNA13, KIAA1143, ICMT, COXFA4, SLC3A2, GANAB, UMPS, GDI2, CYB5B, CENPP, AP1G2, AGFG1, RAD50, CRAMP1,
BEND3, DNAJA1, SLC35A1, FANCF, CMAS, OGA, ADNP, TUBB4A, PALB2, SLC25A32, GABPB1, CARS2, FDFT1, MATR3, PGPEP1, SH3GL1, MMP17, HDDC2, PABIR1, UQCR10, NSUN4, MRPL37, ANKH, ATP5PB, TAF5L,
CMIP, DPPA5, SLC38A2, OR3A3, CD79B, RAD54L2, CCDC62, MEF2C, TMEM127, TGFBRAP1, VPS72, GNPTAB, C8orf33, MAST3, MED24, DHX35, NDUFB2, TBP, FLCN, BIRC2, SYVN1, ERCC4, RBX1, LRP8, DMKN,
EIF4E2, PDSS2, TAF6L, PCSK9, SLC16A1, TMEM167A, SGPP1, ACLY, DARS2, CHTOP, ARID3B, EGLN1, LYSET, REXO2, EXT2, CPAMD8, DNAJC19, CDC50A, PDE8B, MZF1, FUBP1, DRGX, SLC5A3, PEX13, TXN2,
C19orf25, NDUFS8, NUP58, AHCYL1, CHLSN, VPS8, NMNAT1, MEAF6, PRKD3, GNPNAT1, CCNC, KRTAP10-9, PEF1, NCKAP1L, RPS10, BCAN, DET1, PXN, PPCDC, RREB1, MBNL1, DNAAF5, TRIM28, H2BC3, PIGH,
DCAF6, H2AC18, ANKRD52, COQ3, PAICS, CDK12, PAX5, PDCD6IP, APC, EP300, ANKRD11, CTBP2, CIT, HMGCL, VEZF1, RRAGA, H3C11, HTR7, GFPT1, TRNAU1AP, MAF1, WDR83, ZNF506, CEP55, SPTSSA,
CAPS, MGAT1, COMMD8, CENPU, SSB, ASF1B, GTF3C3, CBFB, ACACA, GPATCH1, TFAP4, GET4, AMD1, PRKAR2A, TADA1, PNISR, WHAMM, ATP6V0A2, OR7G2, ARMC6, ELOF1, COX6B1, RPUSD4, NUFIP1, SLC16A5,
SAP130, VPS39, NAA40, CAB39, FDX1, TRIM49C, KDSR, PRPF39, CTU1, SLC25A12, TIGD1, PCYT2, RAB7A, NXT1, GCLC, MTHFD1, PRP4K, ATP6V0D1, GON4L, FTH1, STX12, MECR, SMARCC1, PMM2, SCYL1,
XRCC1, CAMLG, ATOSB, TADA2B, PTPRU, TYMS, BOD1L1, FCHO1, DNM1, TEAD3, CNTN2, GATAD2A, STUB1, MRPS2, NDUFB7, GTPBP8, FAR1, SLC11A2
